Organism: Mus musculus
Source: Enrichr library ENCODE TF ChIP-seq 2015
Set type: target genes near binding peaks of a transcription factor in ChIP experiments
Resource: http://genome.ucsc.edu/ENCODE/downloads.html

Genes (302):
0610009L18Rik, Tomm5, Rpl10a, A4galt, Dagla, Dmpk, Rimbp3, Asb7, Rhob, Tusc2, Drc10, B3galt4, Mbtd1, Ubc, Tmtc4, 1700003F12Rik, Pias2, Gar1, Sox11, Map4k2, Bloc1s3, Ddx46, Pcnp, Gm10785, Hp1bp3,
Gatc, Khdc4, Dst, Drosha, Pvalb, Sync, Pfn1, Sack1h, Telo2, Nme3, Nle1, Spg21, Mycbp, Mir21a, Pcm1, 2310033P09Rik, Morc3, Hnrnpl, Snord49b, Fam89b, H1f5, Rpl29, Ube2b, Mtdh, Frmpd1,
Gadd45g, Arl4c, Ube2g2, Yipf2, Gas1, Rhno1, H2bc6, Mrps34, Gmcl1, Neat1, Actl6a, B330016D10Rik, Cdk9, Mymx, Pcyox1l, Nfe2l2, 1700003D09Rik, Foxm1, Mettl25b, Pdcd2l, Utp18, Ubp1, Hnrnpu, Mir2861, Abcb6,
Pmepa1, Lama5, Rgs19, Hsd17b8, Chmp2a, Myh9, Ywhah, Slf2, Niban2, Fam131a, Babam2, Dhrs11, Dtd2, Get1, Zfp622, Rfc5, Phf20l1, Arpin, Spry2, Zfp36, Sugt1, Rnf19a, Eci1, Rab3d, Hoxc12,
H1f3, Sco2, Zbtb42, H2bc18, C2cd2l, Rasl11a, Hnrnpr, Cxcl1, Des, Fkbp2, Snord65, Hspa8, Isg20l2, Bag3, 3110070M22Rik, Polg2, Malat1, Ppfia4, Tpcn1, 4632428C04Rik, Whrn, Id1, 9130401M01Rik, 2610005L07Rik, Wdfy3,
Nme1, Avpi1, Pdpk1, Nsmce4a, Fam219b, D030028A08Rik, Unc5b, Tusc1, Pla2r1, Klf10, Six1, Actg1, Ipo7, Gm4890, Rapgef1, Emc8, Zfp652os, Tmem120b, 4930502E09Rik, Cplane1, Ryr3, Mmaa, Ubr5, Tmem268, Id3,
H1f1, Sec31a, Nsg1, Sccpdh, Zfp428, Triap1, Cited2, Sdc4, Ncs1, Pank4, Ado, H1f2, Btbd1, Phlda1, Klhl11, Ndst2, Gpx1, Snord49a, Chrna1, Cnih3, Inpp5e, Pagr1a, Gemin4, Dusp6, H1f4,
Usp36, Amdhd2, Sorcs2, Krtap1-5, Myod1, Taf10, Stk11, Actl10, Setd6, Nab1, Pim3, Mta2, Gm20554, St3gal1, Eme2, Ccnl1, Dip2b, Mlf2, H2ax, Mus81, Tmem267, Sac3d1, Ccdc85b, Zc3h10, 6030458C11Rik,
Chrng, Nr2f6, Runx2, Dbil5, Egr1, Tm7sf2, Mir3960, Cox5a, Pdf, Npr3, Pdk4, Hnrnpa0, Aebp2, Slc72a1, Abcc5, Tmem109, Abi2, Pam16, Samd10, Lgals1, H3c1, Zc3hav1l, Srxn1, Uhmk1, Rbm15b,
Spag7, Rnf167, Rtn4, Rnf19b, Lasp1, Tnnt2, Rex1bd, Trim3, Lgr4, Tada2a, Zcchc14, Zfp36l2, Jun, Calm1, Slc2a13, Lins1, Psmc3ip, Ston2, Ascl5, H3c13, Dapk3, Myc, H2ac21, Camk2n2, Stard3,
Cdc42se2, Stmn1, Rad54l2, Timm29, Vim, Irx2, Slc43a2, Ncoa1, Sh3glb1, Cdkn3, Rnf225, Cox4i1, Rpl41, Rbks, Bloc1s1, H2ac20, Zfp341, Trappc6a, Pnpo, Donson, Skil, Nol7, Sirt7, Cdc37l1, Mir675,
Tpd52, Klf16, Scamp3, Slc25a11, Cmtr1, Kat6b, Rps10, Prpf6, Sipa1, Lhfpl2, Hes6, Gtf2a2, 2410006H16Rik, Rab10os, Kti12, Slc9a9, Oxa1l, Zc3h18, Lrrc8b, H2bc21, Ttll7, Cdk5r1, Cnih2, Junb, Paip2,
Lmln, Trio

Gene set: MYOG C2C12 mm9
